# positive regulation of intralumenal vesicle formation

Organism: Xenopus tropicalis
Source: Gene Ontology annotations
Aspect: biological process
Evidence codes: ISS sequence or structural similarity

Any process that activates or increases the frequency, rate or extent of intralumenal vesicle formation.

Genes annotated directly (1):
- pld3 (phospholipase D family member 3): acts upstream of or within, ISS

Identifier: GO:1905367
Synonyms: positive regulation of endosome membrane budding; up regulation of endosome membrane budding; up regulation of intralumenal vesicle formation; up-regulation of endosome membrane budding; up-regulation of intralumenal vesicle formation; upregulation of endosome membrane budding
Parent terms: is a positive regulation of transport; is a positive regulation of endosome organization; is a regulation of intralumenal vesicle formation
Regulates: positively regulates intralumenal vesicle formation
